Organism: Canis lupus familiaris
Source: Gene Ontology annotations
Aspect: molecular function
Evidence codes: IBA biological aspect of ancestor; IEA electronic annotation; ISS sequence or structural similarity

Genes annotated directly (5):
- CASP3 (caspase 3): enables, IEA; IBA; ISS
- CASP4 (caspase 4, apoptosis-related cysteine peptidase): enables, IEA; ISS; IBA
- CTSV (cathepsin V): enables, IEA; ISS; IBA
- USP11 (ubiquitin specific peptidase 11): enables, ISS
- USP37 (ubiquitin specific peptidase 37): enables, ISS; IEA

Genes annotated directly: enables, IEA; IBA (10):
- CASP2 (caspase 2)
- A0A8I3S3H5
- CASP9 (caspase 9)
- CASP7 (caspase 7)
- LGMN (legumain)
- CASP12 (caspase 12)
- CTSH (cathepsin H)
- CASP6 (caspase 6)
- CTSF (cathepsin F)
- CTSL3 (cathepsin L family member 3)

Genes annotated directly: enables, IEA (39):
LOC485601, CAPN5, TINAGL1, ESPL1, CASP10, USP48, CAPN13, USP20, CTSK, USP49, ATG4C, USP15, CFLAR, CTSB, USP30, USP10, TINAG, CAPN3, CAPN14, CAPN9, CASP16, CAPN12, MALT1, CAPN8, USP12,
CAPN2, CASP8, USP13, BLMH, CAPN10, CASP14, SFRP1, USP1, CTSZ, USP34, CAPN1, CAPN11, CAPN15, USP16

Genes annotated directly: enables, IBA; IEA (9):
- ATG4A (autophagy related 4A cysteine peptidase)
- ATG4B (autophagy related 4B cysteine peptidase)
- ATG4D (autophagy related 4D cysteine peptidase)
- CAPN7 (calpain 7)
- CTSC (cathepsin C)
- CTSO (cathepsin O)
- CTSS (cathepsin S)
- CTSW (cathepsin W)
- LOC119878448 (dipeptidyl peptidase 1-like)

Further genes annotated to more specific terms (6):
SENP6 PIGK A0A8I3N564 SENP7 SENP2 ADGB

GO term: cysteine-type endopeptidase activity
Catalysis of the hydrolysis of internal, alpha-peptide bonds in a polypeptide chain by a mechanism in which the sulfhydryl group of a cysteine residue at the active center acts as a nucleophile.
Identifier: GO:0004197
Synonyms: thiol endopeptidase activity
Parent terms: is a endopeptidase activity; is a cysteine-type peptidase activity
Child terms with annotated genes: GPI-anchor transamidase activity (1); calcium-dependent cysteine-type endopeptidase activity (14); ubiquitin-like protein-specific endopeptidase activity (4)
